Regulator: DAXX (death domain associated protein)
Organism: Homo sapiens
Source: RegNetwork

Targets (51):
- AIRE (autoimmune regulator)
- AR (androgen receptor)
- ATRX (ATRX chromatin remodeler)
- CALCOCO2 (calcium binding and coiled-coil domain 2)
- CENPC (centromere protein C)
- CFLAR (CASP8 and FADD like apoptosis regulator)
- CREBBP (CREB binding lysine acetyltransferase)
- DAPK3 (death associated protein kinase 3)
- DAXX (death domain associated protein)
- DMAP1 (DNA methyltransferase 1 associated protein 1)
- DNMT1 (DNA methyltransferase 1)
- ESRRG (estrogen related receptor gamma)
- ETS1 (ETS proto-oncogene 1, transcription factor)
- FAS (Fas cell surface death receptor)
- FASLG (Fas ligand)
- HABP4 (hyaluronan binding protein 4)
- HDAC1 (histone deacetylase 1)
- HDAC2 (histone deacetylase 2)
- HDAC3 (histone deacetylase 3)
- HIPK1 (homeodomain interacting protein kinase 1)
- HIPK2 (homeodomain interacting protein kinase 2)
- HIPK3 (homeodomain interacting protein kinase 3)
- HSF1 (heat shock transcription factor 1)
- HSPB1 (heat shock protein family B (small) member 1)
- MAP3K5 (mitogen-activated protein kinase kinase kinase 5)
- MCRS1 (microspherule protein 1)
- MDM2 (MDM2 proto-oncogene)
- MX1 (MX dynamin like GTPase 1)
- PARK7 (Parkinsonism associated deglycase)
- PAX3 (paired box 3)
- PAX5 (paired box 5)
- PML (PML nuclear body scaffold)
- RASSF1 (Ras association domain family member 1)
- SERBP1 (SERPINE1 mRNA binding protein 1)
- SLC2A4 (solute carrier family 2 member 4)
- SNW1 (SNW domain containing 1)
- SPN (sialophorin)
- STAT3 (signal transducer and activator of transcription 3)
- SUMO1 (small ubiquitin like modifier 1)
- TCF7L2 (transcription factor 7 like 2)
- TGFB1 (transforming growth factor beta 1)
- TGFBR1 (transforming growth factor beta receptor 1)
- TGFBR2 (transforming growth factor beta receptor 2)
- TNFRSF1A (TNF receptor superfamily member 1A)
- TNFRSF1B (TNF receptor superfamily member 1B)
- TP53 (tumor protein p53)
- TP63 (tumor protein p63)
- TP73 (tumor protein p73)
- TSG101 (tumor susceptibility 101)
- UBE2I (ubiquitin conjugating enzyme E2 I)
- USP7 (ubiquitin specific peptidase 7)
